glial cell apoptotic process
Rattus norvegicus, Gene Ontology annotations

Any apoptotic process in a glial cell, a non-neuronal cell of the nervous system.

Identifier: GO:0034349
Synonyms: apoptosis of glia; apoptosis of glial cells; glia apoptosis; glia programmed cell death by apoptosis; glial cell programmed cell death by apoptosis; programmed cell death of glia by apoptosis
Parent terms: is a apoptotic process
Child terms with annotated genes: oligodendrocyte apoptotic process (3)
Aspect: biological process
Evidence codes: IEP expression pattern; ISO sequence orthology

Genes annotated directly (8):
- Bax (BCL2 associated X, apoptosis regulator): involved in, IEP PMID:18931364
- Bcl2 (BCL2, apoptosis regulator): involved in, IEP PMID:18931364
- Bid (BH3 interacting domain death agonist): involved in, IEP PMID:18931364
- Casp3 (caspase 3): acts upstream of or within, ISO | involved in, IEP PMID:18931364
- Casp9 (caspase 9): involved in, IEP PMID:18931364
- Cycs (cytochrome c, somatic): involved in, IEP PMID:18931364
- Mapk8 (mitogen-activated protein kinase 8): involved in, IEP PMID:14997384
- Rb1 (RB transcriptional corepressor 1): acts upstream of or within, ISO

Further genes annotated to more specific terms (3):
Enpp1, Tnfrsf21, Tp53
